# positive regulation of mitochondrial depolarization

Organism: Danio rerio
Source: Gene Ontology annotations
Aspect: biological process
Evidence codes: IBA biological aspect of ancestor

Any process that activates, maintains or increases the frequency, rate or extent of the change in the membrane potential of the mitochondria from negative to positive.

Genes annotated directly (1):
- mllt11 (MLLT11 transcription factor 7 cofactor): involved in, IBA

Identifier: GO:0051901
Synonyms: up regulation of mitochondrial depolarization; up-regulation of mitochondrial depolarization; upregulation of mitochondrial depolarization
Parent terms: is a regulation of mitochondrial depolarization; is a positive regulation of membrane depolarization
Regulates: positively regulates mitochondrial depolarization
